Organism: Homo sapiens
Source: Enrichr library Rummagene signatures
Set type: gene sets mined from supplementary tables of open-access papers
Resource: https://rummagene.com/

Labelled up (690):
AAMP, ABCA3, ABCA5, ABCC1, ABCC8, ABCD3, ABHD1, ABHD16A, ABHD17C, ABL1, ABR, ACADM, ACE, ACO1, ACOT9, ACSF2, ACSL1, ACVR1, ADAMTSL1, ADCY5, ADGRA3, ADGRL4, ADM, ADSS1, ADTRP,
AFDN, AFTPH, AGO4, AGRN, AHNAK2, AKAP1, ALDH2, ALDOB, ALS2CL, AMD1, AMPD3, ANKRD27, ANKS6, ANO7, ANXA2, ANXA2P2, ANXA8, ANXA8L1, AOPEP, AP2A1, APCDD1, AQP1, AREG, ARF3, ARF6,
ARHGAP12, ARHGAP29, ARHGEF18, ARHGEF26, ARHGEF5, ARPC1B, ARPC2, ASCC2, ASXL1, ATF3, ATG9B, ATP12A, ATP2B4, ATP6V0A4, ATP6V0D1, ATP6V1C2, ATXN10, AVPI1, B3GNT2, B3GNT7, BCAP29, BCL2, BCR, BICDL1, BMAL1,
BTBD3, BTC, BTG2, C2CD2, C8orf44-SGK3, CACNG4, CASTOR2, CASTOR3P, CAT, CAVIN1, CAVIN3, CBLL1, CBLL2, CCN1, CCNL1, CD109, CD24, CD320, CD36, CD55, CD9, CDC16, CDC42EP2, CDCA4, CDH1,
CDH23, CDK19, CDR2, CEBPB, CENPU, CEP104, CEP20, CERS4, CGNL1, CHD5, CHGA, CIB1, CITED1, CKMT1A, CKMT1B, CLCF1, CLCN6, CLDN3, CLDN4, CLIC1, CLUH, CMPK2, CNTRL, COG5, COL22A1,
COQ8A, CPNE3, CPTP, CRACDL, CREG2, CRYAB, CSPG4, CSRNP1, CSRP1, CTH, CTNNAL1, CTNS, CTSB, CTTNBP2NL, CXCL17, CYB5R1, CYB5R3, CYP26B1, DAPK1, DBNDD2, DCLK3, DCPH1, DCUN1D3, DDAH2, DDX59,
DHRS7, DKK2, DLST, DNAJB1, DNAJB2, DOCK6, DOP1B, DPAGT1, DPM1, DPP7, DPY19L4, DTNBP1, DUS4L, DUSP1, DUSP4, DUSP5, DVL1, DVL1P1, DYRK3, E2F5, ECE1, EEIG1, EFCAB14, EFNA3, EFNA5,
EGF, EGFL8, EGLN3, EGR1, EGR2, EGR3, EHD2, EHD3, EIF4E3, EMC8, EMP1, ENDOD1, ENGASE, EPB41L4B, EPHA1, ERBB2, ERBB3, ERRFI1, ESYT3, ETS2, ETV6, EZR, FADS1, FADS3, FAM131A,
FAM13C, FAM53B, FAM53C, FANCC, FBXL5, FBXO11, FBXO32, FEM1C, FGF12, FGF9, FHL1, FIBP, FLNC, FLVCR2, FMO1, FOSL2, FOXO1, FOXP1, FRMD8, FRMD8P1, FUZ, FXYD5, G0S2, GABARAPL1, GABARAPL3,
GADD45B, GALC, GALNT1, GALNT4, GARNL3, GCNT1, GEM, GGTA1, GJB3, GJB4, GJB5, GK5, GM2A, GNAZ, GNL2, GNS, GOLGA5, GOLIM4, GPBAR1, GPR153, GPR68, GRIK4, GRK5, GRTP1, GSDMC,
GSTK1, GSTP1, GUCY1B1, GULP1, HBEGF, HDAC11, HDAC5, HERC6, HIP1, HIP1R, HIVEP1, HOMER3, HSD11B1, HSD3B7, HSPA8, HSPB8, HYAL2, ICE2, IDS, IER3, IFI27, IFI27L1, IFI27L2, IFI35, IFRD1,
IGFBP1, IGFBP3, IKBKB, IL1RAP, IL6R, IMPG2, INF2, INPP5K, INSIG2, IRF2, IRF6, ISM1, ITFG1, ITGB4, ITGB5, ITGB6, ITGB8, ITIH5, ITPKC, ITPR1, IVNS1ABP, JUN, KBTBD11, KBTBD12, KCNK1,
KCNN2, KCTD11, KDR, KIAA1210, KIAA1217, KIF13B, KIF21A, KLC3, KLF10, KLF2, KLF5, KLF6, KLF7, KLF9, KLHL29, KLHL38, KLHL42, KRT17, KRT35, KRT36, KRT80, L1CAM, LAMB3, LARGE1, LGALS3,
LIMD1, LIMK2, LIPA, LMCD1, LOX, LRATD1, LRP10, LRRC56, LRRC8B, LRRC8D, LSM14B, LTBP1, LY6G6C, MACIR, MACO1, MADD, MAFF, MALL, MAN1A1, MAN2A1, MANBA, MAP2K1, MAP3K21, MAPK13, MARS1,
MARVELD1, MAST3, MAST4, MAT2B, MB21D2, MBOAT7, MCL1, MCTP2, ME3, MED21, MED25, MET, MFAP5, MFGE8, MFSD12, MFSD2A, MGLL, MINDY4, MLKL, MME, MOB4, MOXD1, MPIG6B, MPP3, MREG,
MRGBP, MRPL14, MSN, MST1R, MSTO1, MTCH1, MTMR1, MTMR11, MTSS1, MTURN, MUC16, MX1, MX2, MXRA8, MYL6, MYLIP, MYO1C, MYO1D, MYO1E, MYO5A, MYO5C, NDE1, NDEL1, NEIL2, NFATC2,
NFE2L2, NFIL3, NFKBID, NHS, NID1, NKX3-1, NOAZFP, NPAS2, NPR3, NPTXR, NR2F2, NR4A1, NR4A2, NR4A3, NT5DC3, NT5E, NTPCR, NUDT5, OAT, OCA2, OGFR, OSBPL9, OTUD7B, OXTR, P3H2,
PAQR4, PAQR5, PARD6B, PARG, PARP12, PARP3, PATL1, PBXIP1, PC, PCDH1, PDGFD, PDK4, PECR, PER2, PEX11A, PHGDH, PHLDB1, PIBF1, PJA2, PKD1, PKP4, PLA2G12A, PLAGL1, PLAGL2, PLAUR,
PLBD2, PLCD1, PLEKHA1, PLEKHM3, PLIN3, PLP2, PLPP1, PM20D2, PNPLA2, POC1B, POC1B-GALNT4, POLR3E, PPL, PPM1M, PPP1R15A, PPP1R26, PPTC7, PRDX3, PRKCZ, PRNP, PROK2, PROSER2, PRSS23, PRUNE2, PSD3,
PSEN2, PSMD2, PTGER4, PTGR1, PTHLH, PTP4A2, PTPN21, PTPRJ, PUM3, PVR, PXDC1, PYGB, RAB11FIP1, RAB11FIP5, RAB14, RAB27A, RAB3B, RAPGEF5, RARG, RASGRF2, RASSF8, RBM18, RET, RFFL, RFLNA,
RGCC, RGS16, RGS2, RHBDF1, RHOB, RIC3, RIN2, RND1, RNF103, RNH1, RP9, RRAD, RSAD1, RSPO1, RSRP1, RTF1, RTL5, RXFP1, S100A16, S100A6, SCCPDH, SCN3B, SCUBE1, SDCBP2, SDF4,
SELENOW, SERPINE1, SESTD1, SETD3, SFT2D2, SFXN3, SGK3, SGMS1, SGMS2, SGSM1, SHF, SIPA1L2, SKA1, SLC12A4, SLC15A1, SLC22A16, SLC22A5, SLC25A15, SLC25A25, SLC26A4, SLC29A4, SLC2A1, SLC36A1, SLC36A2, SLC3A1,
SLC43A1, SLC46A2, SLC4A11, SLC6A12, SLCO2A1, SLCO5A1, SMAD3, SMIM3, SMPD1, SMURF1, SNN, SNX25, SNX4, SNX9, SOAT1, SOD3, SORBS2, SPACDR, SPAG1, SPATA33, SPATS2L, SPC24, SPINT1, SPTAN1, SRD5A1,
SRRM4, SRSF5, SSUH2, STAC, STARD5, STARD7, STARD8, STC1, STEAP3, STX3, SULT1B1, SUMF1, SVIP, SVOPL, SYNE3, SYNJ2, SYPL1, SYTL2, TACC2, TACSTD2, TAF4, TAPT1, TBC1D19, TBC1D2, TBC1D5,
TBCD, TDRD7, TENT5B, TFPI2, TGIF1, THOC6, TIMP1, TINAGL1, TLE1, TLL1, TM4SF1, TM7SF3, TMBIM1, TMBIM4, TMCC2, TMEM139, TMEM213, TMEM229B, TMEM265, TMEM43, TMEM63B, TNFAIP1, TNFRSF12A, TNFRSF21, TNFSF10,
TNS3, TOB1, TOMM22, TP53INP2, TPI1, TRIB1, TRIM29, TRPM3, TRPM4, TRPV3, TRPV6, TSC22D1, TSC22D2, TSPAN15, TST, TTC38, TTC8, TTLL12, TYRO3, U2AF1, UBC, UBE2H, UBE2J1, UBQLN1, ULBP1,
ULBP2, ULBP3, ULK4, UNC93A, USP18, USP41P, USP53, USP7, UTP14A, UTP14C, VAC14, VGLL4, VLDLR, VPS37B, VSIR, VTCN1, WDR27, WDR35, WDR44, WFS1, WHRN, WNT7B, WTIP, WWTR1, XKRX,
XPOT, YBX3, YKT6, YPEL4, YWHAG, ZBTB10, ZBTB21, ZBTB42, ZC3H12D, ZDBF2, ZDHHC13, ZDHHC9, ZFHX3, ZFP36, ZNF326

Gene list: PMC9481549-41598 2022 19958 MOESM4 ESM.xlsx-13 DE Endometrium LE-LE Genes Up
Study: PMC9481549
